Transcription factor: AT5G02460 (part 6 of 6)
Species: Arabidopsis thaliana
Database: AGRIS AtRegNet

DAP-seq targets, PMID 27203113, continued:
GRF4, GRF5, GRF6, GRF8, GRF9, GRI, GRIK1, GRIK2, GRP-3, GRP16, GRP17, GRP19, GRP23, GRP2B, GRP3S, GRP5, GRP9, GRV2, GRX480, GRXC1, GrxC5, GRXS13, GS2, GSA2, GSH1,
GSH2, GSK1, GSL03, GSL04, GSL05, GSL09, GSL1, GSL10, GSL11, GSL12, GSL8, GSNAP, GSO1, GSR 1, GSR2, GSTF10, GSTF11, GSTF2, GSTF4, GSTF5, GSTF7, GSTL1, GSTL2, GSTL3, GSTT1,
GSTT2, GSTT3, GSTU1, GSTU10, GSTU11, GSTU12, GSTU13, GSTU15, GSTU16, GSTU19, GSTU2, GSTU20, GSTU21, GSTU22, GSTU23, GSTU25, GSTU26, GSTU27, GSTU3, GSTU4, GSTU5, GSTU9, GSTZ2, GT-1, GT13,
GT18, GT2, GT72B1, GTA2, GTB1, GTC2, GTE4, GTE6, GTE7, GTE8, GTG2, GTL1, GTR1, GTR2, GulLO1, GulLO2, GulLO3, GulLO4, GulLO6, GulLO7, GUS1, GUS2, GUS3, GUT1, GUT15,
GXM3, GYRA, GYRB1, GYRB2, GYRB3, H2AXA, HA1, HA11, HA2, HA3, HA5, HA6, HA8, HA9, HAB1, HAB2, HAC2, HAC4, HAC5, HAF01, HAG2, HAI1, HAI2, HAI3, HAK5,
HAM1, HAM3, HAM4, HAOX2, HAP8, Haspin, HAT1, HAT14, HAT2, HAT22, HAT3, HAT3.1, HAT9, HB-1, HB-12, HB-2, HB-3, HB-7, HB-8, HB1, HB16, HB17, HB18, HB2, HB20,
HB21, HB22, HB23, HB24, HB25, HB27, HB30, HB31, HB32, HB33, HB34, HB4, HB40, HB5, HB51, HB52, HB53, HB6, HBI1, HCA2, HCF101, HCF106, HCF109, HCF136, HCF153,
HCF164, HCF208, HCF243, HCHIB, HCS1, HCS2, HCT, HD1, HD2C, HDA05, HDA14, HDA15, HDA7, HDA9, HDG1, HDG10, HDG11, HDG12, HDG2, HDG3, HDG4, HDG7, HDG8, HDG9, HDH,
HDK, HEB1, HEC2, HEC3, HEI10, HEMA2, HEMA3, hemb2, HEME2, HEMG2, HERK1, HEXO3, HGL1, HHP1, HHP3, HINT 2, HIPL2, HIPP21, HIPP25, HIPP27, HIR1, HIR2, HIRA, HIS4, HISN6B,
HIT3, HK1, HK2, HK5, HKT1, HL, HLL, HLS1, HMA2, HMA3, HMA4, HMA5, HMG1, HMG2, HMGB1, HMGB3, HMGB5, HMGB6, HMGS, HMT-1, HO2, HO4, HOL1, HOL3, HON5,
Hop1, HOS1, HOS15, HOS3-1, HP6, HPL1, HPT1, HR1, HRB1, HRD, HRS1, HS1, HSC70-1, HSD2, HSD3, HSF A4A, HSF1, HSF4, HSFA1D, HSFA3, HSFA6B, HSFA7A, HSFA8, HSFB2A, HSFB3,
HSFB4, HSI2, HSL1, HSL2, HSP1, HSP17.4, HSP17.6II, HSP18.2, Hsp70-15, Hsp70-2, HSP81-3, Hsp81.4, HSP91, HSPRO2, HST, HT1, HTA11, HTA6, HTB2, HTR11, HUA1, HUA2, HUB1, HVA22A, HVA22C,
HVA22D, HVA22E, HVA22F, HVA22G, HVA22H, HVA22J, HWI1, HWS, HXK1, HXK2, HXK3, HY5, HYH, HYL1, HYP1, HYR1, I-2, IAA1, IAA11, IAA12, IAA13, IAA14, IAA15, IAA16, IAA18,
IAA2, IAA28, IAA29, IAA31, IAA32, IAA33, IAA7, IAA8, IAA9, IAGLU, IAMT1, IAR3, IAR4, IBR10, IBR3, IBR5, IBS1, ICDH, ICE1, ICK1, ICK3, ICK5, ICK6, ICL, ICME-LIKE2,
ICR1, ICS2, IDD1, IDD11, IDD12, IDD14, IDD16, IDD2, IDD4, IDD5, IDD7, IDH-IV, IDH-VI, IDH2, IDL2, IDL3, IDL4, IDL5, IDN2, IGMT2, IGMT4, IGMT5, IIL1, IKU1, ILA,
ILL3, ILL6, ILP1, ILR1, ILR2, ILR3, IMB1, IMK2, IMPA-1, IMPA-4, IMPA-5, IMPA-6, IMS2, IND, ING1, INO80, INP1, INT4, INV-E, IP5PI, IP5PII, iPGAM1, IPK1, IPK2a, IPK2BETA,
IPP1, IPP2, IPS1, IPT1, IPT2, IPT3, IPT5, IPT7, IPT8, IPT9, IQD1, IQD11, IQD12, IQD13, IQD14, iqd15, IQD16, IQD18, IQD19, iqd2, IQD20, iqd21, IQD22, IQD23, IQD24,
IQD25, IQD26, IQD27, IQD28, IQD29, IQD3, IQD30, IQD31, iqd32, iqd33, Iqd4, IQD5, IQD6, IQD7, iqd9, IRE1A, IREG1, IRT1, IRT3, IRX1, IRX12, IRX14, IRX14-L, IRX15, IRX15-L,
IRX3, IRX6, IRX9, IRX9-L, ISU1, ITN1, ITPK1, ITPK4, IVD, IWS1, IYO, J2, J20, J3, J8, JAG, JAL23, JAL31, JAL34, JAR1, JAX1, JAZ10, JAZ11, JAZ3, JAZ5,
JAZ6, JAZ7, JKD, JLO, JMJ14, JMJ18, JMT, JOSL, JR1, JRG21, KAB1, KAC1, KAC2, KAK, KAN, KAN2, KAN3, KAO2, KAS III, KASI, KAT1, KAT3, KCO2, KCO3, KCR1,
KCS10, KCS12, KCS13, KCS19, KCS20, KCS21, KCS4, KCS5, KCS8, KCS9, KDR, KDTA, KEA1, KEA2, KEA4, KEA6, KEG, KICP-02, KIN10, KIN11, Kin3, KINESIN-12B, KINESIN-13A, KING1, KIPK,
KIS, KLCR2, KLCR3, KMS1, KMS2, KNAT1, KNAT2, KNAT3, KNAT4, KNAT5, KNAT6, KNAT7, KNU, KOM, KOR2, KP1, KPL, KRP2, KRP6, KT1, KT2, KT2/3, KT5, KTF1, KTI1,
KUF1, KUOX1, KUP10, KUP11, KUP3, KUP5, KUP6, KUP7, KUP9, La2, LAC1, LAC10, LAC12, LAC13, LAC16, LAC17, LAC2, LAC5, LAC6, LAC7, LAC8, LACS1, LACS3, LACS6, LACS9,
LAG1, LAG13, LARP1c, LARP6a, LARP6b, LARP6c, LAS, LAS1, LATE, LAX1, LAX3, LBA1, LBD1, LBD11, LBD15, LBD16, LBD18, LBD2, LBD21, LBD25, LBD27, LBD29, LBD33, LBD35, LBD37,
LBD38, LBD39, LBD4, LBD40, LBD42, LBD5, LBD7, LBD8, LBD9, LBO1, LCB1, LCBK1, LCR, LCR11, LCR12, LCR13, LCR15, LCR16, LCR17, LCR19, LCR2, LCR23, LCR24, LCR25, LCR26,
LCR27, LCR29, LCR3, LCR30, LCR31, LCR32, LCR33, LCR34, LCR35, LCR36, LCR37, LCR39, LCR4, LCR40, LCR41, LCR42, LCR43, LCR44, LCR46, LCR47, LCR48, LCR49, LCR5, LCR50, LCR54,
LCR57, LCR59, LCR6, LCR60, LCR62, LCR63, LCR66, LCR67, LCR68, LCR69, LCR7, LCR72, LCR73, LCR8, LCR82, LCR84, LCR85, LD, LDA, LDL3, LDOX, LEC2, LECRKA4.1, LECRKA4.2, LEJ1,
LEJ2, LEP, LETM1, LEW1, LFR, LFY, LGO, LGT8, LGT9, LHCA4, LHCB2.1, LHCB2.3, LHCB4.2, LHCB4.3, LHT1, LHT2, LHT7, LHW, LHY, LigB, LIL3:1, LIN2, LINC1, LINC2, LINC3,
LIS, LNG1, LNG2, LNO1, LOG1, LOG2, LOG3, LOG4, LOG5, LOG6, LOG8, LOG9, LOH2, LOJ, LOL1, LOL2, LON1, LON2, LON3, LON4, LOV1, LOX1, LOX2, LOX3, LOX4,
LOX5, LOX6, LP1, LPA1, LPA2, LPAT2, LPAT3, LPAT4, LPAT5, LPD1, LPLAT1, LPLAT2, LPP2, LPP3, LPP4, LPPbeta, LPPepsilon1, LPPepsilon2, LPR1, LPR2, LpxA, LpxB, LpxD2, LpxK, LRB1,
LRE, LrgB, LRL1, LRL2, LRP1, LRR XI-23, LRS1, LRX3, LSD1, LSH1, LSH10, LSH2, LSH3, LSH4, LSH5, LSH9, LSM1B, LSM3A, LSM3B, LSMT-L, LSP1, LSU2, LSU3, LSU4, LTI78,
LTL1, LTP, LTP12, LTP2, LTP3, LTPG2, LUG, LUH, LUL3, LUL4, LUP1, LUP2, LUP5, LURE1.1, LURE1.2, LURE1.3, LURP1, LYK3, LYM2, M17, MAA3, MAB1, MAC3A, MAC3B, MAD2,
MAF1, MAF3, MAF4, MAF5, MAG1, MAK10, MAKR1, MAKR2, MAKR3, MAKR4, MAKR5, MAKR6, MAM1, MAML-4, MAN1, MAN5, MAN7, MAP1D, MAP2A, MAP2B, MAP3KA, MAP65-1, MAP65-4, MAP65-5, MAP65-7,
MAP65-8, MAP65-9, MAP70-1, MAP70-2, MAP70-4, MAP70-5, MAPKKK14, MAPKKK15, MAPKKK16, MAPKKK17, MAPKKK19, MAPKKK20, MAPKKK5, MAPKKK6, MAPKKK7, MAPKKK9, MAPR2, MAPR3, MAX2, MBD13, MBD3, MBD4, MBD7, MBD9, MBF1A,
MBF1C, MBP2, MBR1, MBR2, MC6, MC8, MC9, MCA1, MCD1, MCM2, MCM3, MCM5, MCM6, MCM9, MCT1, MDAR1, MDAR4, MDAR6, MDHAR, MDP40, MEA, MED19A, MEE11, MEE13, MEE14,
MEE15, MEE21, MEE22, MEE23, MEE27, MEE29, MEE3, MEE34, MEE44, MEE47, MEE55, MEE59, MEE62, MEE66, MEE8, MEE9, MEF19, MEF21, MEF29, MEKK1, MEKK3, MEMB11, MEMB12, MENG, MES1,
MES10, MES11, MES12, MES14, MES15, MES16, MES17, MES3, MES5, MES7, MFDX1, MFDX2, MFP1, MGDC, MGH3, MGL, MGP, MGP1, MGP2, MGP3, MGT10, MGT5, MGT7, MGT9, MIA40,
MIF1, MIF2, MIF3, MIM, MINE1, MIOX2, MIOX4, MIOX5, MIPS3, MIR156a, MIR156c, MIR156e, MIR157a, MIR157b, MIR158a, MIR159a, MIR159b, MIR160a, MIR160b, MIR160c, MIR161, MIR162b, MIR163, MIR164b, MIR164c,
MIR165a, MIR165b, MIR166a, MIR166b, MIR166c, MIR166d, MIR166e, MIR166f, MIR166g, MIR167a, MIR167c, MIR168a, MIR168b, MIR169b, MIR169c, MIR169e, MIR169f, MIR169i, MIR169j, MIR169k, MIR169l, MIR169m, MIR169n, MIR171a, MIR171b,
MIR172a, MIR172b, MIR172c, MIR172d, MIR172e, MIR173, MIR2111b, MIR319a, MIR319b, MIR319c, MIR390a, MIR393a, MIR393b, MIR394a, MIR394b, MIR395a, MIR395c, MIR395d, MIR395e, MIR396a, MIR396b, MIR397a, MIR397b, MIR399a, MIR399c,
MIR400, MIR402, MIR403, MIR405a, MIR405b, MIR405d, MIR406, MIR407, MIR408, MIR413, MIR414, MIR416, MIR417, MIR418, MIR426, MIR447a, MIR447b, MIR472, MIR773a, MIR774a, MIR778, MIR779, MIR781a, MIR822, MIR823,
MIR824, MIR825, MIR827, MIR830, MIR831, MIR834, MIR839, MIR842, MIR844, MIR845a, MIR847, MIR848, MIR849, MIR850, MIR852, MIR857, MIR858a, MIR862, MIR863, MIR865, MIR866, MIR867, MIRO1, MIS12, MIZ1,
MKK10, MKK3, MKK4, MKK7, MKP1, MKS1, ML1, ML2, ML3, ML5, MLH1, MLO1, MLO10, MLO11, MLO12, MLO13, MLO14, MLO15, MLO2, MLO3, MLO4, MLO6, MLO7, MLO8, MLO9,
MLP165, MLP168, MLP28, MLP31, MLP328, MLP329, MMD1, mMDH1, mMDH2, MMH-1, MMT, MMZ2, MMZ3, MNS1, MNS2, MNS3, MOB1-like, MOD1, MOL1, MOR1, MORF4, MOS1, MOS11, MOS14, MOS4,
MOS6, MOT1, MP, MPC, MPK1, MPK10, MPK14, MPK15, MPK16, MPK18, MPK20, MPK6, MPK7, MPL1, MPPalpha, MRB1, MRD1, MRE11, MRH2, MRH6, MRL1, MRL7, MRLK, MRN1, MS2,
MS5, MSBP1, mSFC1, MSH1, MSH3, MSH5, MSH6, MSI3, MSL10, MSL4, MSL5, MSL6, MSL9, MSP2, MSR1, MSRB1, MSRB2, MSRB6, MSRB7, MSRB8, MSRB9, MSS1, MSS3, MST1, MT2A,
MT2B, MTA, MTACP-1, mtACP2, MTHFR1, MTHFR2, mtHsc70-1, mtLPD2, MTM1, MTM2, MTN1, MTO1, MTO2, MTR4, MUB1, MUB2, MUB4, MUB6, MUG1, MUG6, MUG7, MUG8, MUM2, MUR1, MUR4,
MUS81, MVD1, MYA1, MYA2, MYB0, MYB10, MYB100, MYB101, MYB102, MYB104, MYB105, MYB107, MYB108, MYB109, MYB11, MYB111, MYB112, MYB113, MYB115, MYB116, MYB117, MYB118, MYB119, MYB12, MYB14,
MYB15, MYB16, MYB17, MYB19, MYB2, MYB20, MYB21, MYB22, MYB23, MYB24, MYB26, MYB27, MYB28, MYB29, MYB3, MYB30, MYB305, MYB31, MYB32, MYB33, MYB34, MYB36, MYB37, MYB39, MYB3R-3,
MYB3R-5, MYB3R2, MYB4, MYB40, MYB41, MYB43, MYB46, MYB47, MYB48, MYB49, MYB50, MYB51, MYB52, MYB53, MYB54, MYB55, MYB56, MYB58, MYB59, MYB6, MYB60, MYB61, MYB62, MYB64, MYB65,
MYB66, MYB68, MYB69, MYB7, MYB70, MYB72, MYB73, MYB74, MYB77, MYB78, MYB79, MYB80, MYB81, MYB82, MYB83, MYB84, MYB85, MYB86, MYB87, MYB88, MYB9, MYB90, MYB92, MYB93, MYB95,
MYB96, MYB97, MYB98, MYB99, MYBC1, MYBL2, MYBR1, MYC2, MYC4, MYR1, MYR2, NAC001, NAC004, NAC005, NAC007, NAC010, NAC011, NAC012, NAC014, NAC019, NAC020, NAC028, NAC032, NAC036, NAC044,
NAC045, NAC046, NAC047, NAC048, NAC049, NAC050, NAC052, NAC057, NAC061, NAC062, NAC066, NAC067, NAC069, NAC071, NAC073, NAC074, NAC075, NAC076, NAC077, NAC080, NAC083, NAC085, NAC088, NAC090, NAC095,
NAC096, NAC097, NAC099, NAC100, NAC101, NAC103, NAC105, NAC2, NAC3, NAC6, NAD-ME2, NADK1, NADK3, NADP-ME2, NADP-ME3, NAF1, NAGK, NAGS2, NAI1, NAI2, NAK, NAKR1, NAKR3, NAM, NANA,
NAP, NAP12, NAP1;1, NAP1;3, NAP5, NAPRT1, NAS4, NAT7, NAT8, NCBP, NCED2, NCED3, NCED5, NCED6, NCED9, NCLPP7, NCRK, NDA2, NDB1, NDB2, NDB4, NdhL, NDL1, NDL2, NDPK2,
NDPK3, NDT1, NDT2, NEDD1, NEK1, NEK2, NEK3, NEK4, NEK5, NEK6, Nek7, NET1A, NET1B, NET1C, NET1D, NET2C, NET2D, NET3A, NF-YA10, NF-YA2, NF-YA3, NF-YA4, NF-YA5, NF-YA6, NF-YA8,
NF-YA9, NF-YB10, NF-YB13, NF-YB2, NF-YB3, NF-YB5, NF-YB7, NF-YB8, NF-YC11, NF-YC12, NF-YC3, NF-YC5, NF-YC6, NF-YC7, NF-YC8, NF-YC9, NFD6, NFU1, NFU3, NGA1, NGA2, NGA3, NGA4, NHD2, NHL12,
NHL2, NHL25, NHL3, NHO1, NHX1, NHX2, NHX5, NHX6, NHX8, NIA1, NIA2, NIC3, NIG1, NIH, NIK1, NIK2, NIK3, NIMIN-2, NIMIN1, NINJA, NIP1, NIP1;2, NIP2, NIP2;1, NIP3;1,
NIP4;1, NIP4;2, NIP5;1, NIP6;1, NIP7;1, NIT1, NIT2, NIT3, NIT4, NKS1, NLA, NLP7, NMT1, NMT2, NOF1, NOGC1, NOI, NOL, NOV, NP1, NP2, NP3, NPC2, NPC3, NPC4,
NPC6, NPG1, NPGR2, NPH3, NPH4, NPQ4, NPQ6, NPR1, NPR3, NPSN12, NPSN13, NPX1, NPY3, NPY4, NPY5, NRAMP1, NRAMP2, NRAMP3, NRB4, NRP1, NRPA1, NRPA2, NRPB12, NRPB2, NRPB3,
NRPB4, NRPB6A, NRPB7, NRPB8A, NRPB8B, NRPB9A, NRPC1, NRPC2, NRPD1A, NRPD1B, NRPD2A, NRPD2B, NRPD4, NRPD7, NRPE5, NRPE7, NRS/ER, NRT1.1, NRT1.5, NRT1.7, NRT1.8, NRT1.9, NRT1:2, NRT2.2, NRT2.3,
NRT2.4, NRT2.6, NRT2.7, NRT2:1, NS1, NSH3, NSH5, NSP1, NST-K1, NST1, NTF2A, NTF2B, NTH2, NTL, NTL9, NTMC2T6.1, NTRA, NTRB, NTRC, NTT, NTT1, NUC, NUC-L2, NUDT10, NUDT11,
NUDT12, NUDT17, NUDT18, NUDT20, NUDT22, NUDT3, NUDT4, NUDT8, NUDT9, NUDX13, NUDX15, NUDX23, NUDX25, NUDX27, NUFIP, NUP1, NYC1, OASC, OBE1, OBF5, OBP1, OBP2, OBP3, OCT1, OCT2,
OCT4, OEP16-1, OEP37, OEP7, OFP1, OFP12, OFP13, OFP14, OFP16, OFP17, OFP2, OFP3, OFP5, OFP6, OFP7, OFP8, OFP9, OHP2, OLEO2, OLEO3, OLEO4, OLI2, OMT1, OMTF3, OPR3,
OPS, OPT2, OPT3, OPT5, OPT9, ORA59, ORC3, ORC5, ORG4, ORP2A, ORP2B, ORP4A, ORP4C, ORS1, ORTHL, OS9, OSB1, OSB3, OSB4, OST1, OTP43, OTP51, OTS2, OVA1, OVA2,
OVA4, OVA6, OVA9, OWL1, OXP1, OXS2, OXS3, OZF2, OZS1, P1R3, p24delta5, P4H2, P4H5, P58IPK, P5CS1, P5CS2, PA2, PA200, PAA1, PAB1, PAB2, PAB4, PAB5, PAB8, PAC1,
PAD3, PAD4, PAE1, PAE2, PAF2, PAH1, PAH2, PAHX, PAKRP1, PAL1, PAL3, PAL4, PAN, PANK1, PANK2, PAO1, PAO2, PAO5, PAP1, PAP10, PAP12, PAP13, PAP14, PAP15, PAP17,
PAP18, PAP19, PAP2, PAP20, PAP22, PAP25, PAP26, PAP28, PAP3, PAPP2C, PAPS3, PARC6, PARG2, PARP1, PARP2, PARVUS, PAS2, PAT1, PATL1, PATL2, PBB2, PBC2, PBD1, PBE1, PBL1,
PBP1, PBRP, pBRP2, PBS1, PBS2, PBS3, PC-MYB1, PC1, PCB2, PCFS4, PCK1, PCK2, PCL1, PCME, PCN, PCNA2, PCR1, PCR11, PCR2, PCS1, PD1, PDAT, PDCB1, PDCB4, PDE135,
pde194, PDE331, PDE345, PDF1.3, PDF1.5, PDF1B, PDF2, PDF2.1, PDF2.5, PDIL1-3, PDIL1-5, PDIL2-3, PDIL5-3, PDK, PDLP1, PDLP2, PDLP3, PDLP6, PDLP7, PDLP8, PDS3, PDV1, PDV2, PECT1, PEI1,
PEL1, PELPK2, PEN1, PEN2, PEN3, PEP, PEPC1, PEPKR1, PEPKR2, PER4, PERK1, PERK10, PERK12, PERK14, PERK15, PERK3, PERK5, PERK8, PES1, PETC, PEX11B, PEX12, PEX19-1, PEX3, PEX3-1,
PEX4, PEX6, PFA-DSP1, PFA-DSP2, PFA-DSP5, PFD3, PFI, PFK1, PFK3, PFK4, PFK5, PFK7, PFN2, PFT1, PG1, PG2, PGA4, PGDH, PGI1, PGIP1, PGK1, PGL1, PGL4, PGL5, PGLP2,
PGM, PGM2, PGP1, PGP10, PGR3, PGRL1B, PGSIP1, PGSIP3, PGSIP4, PGSIP6, PGSIP7, PGSIP8, PHB, PHB3, PHB7, PHE1, PHF1, PHI-1, PHL1, PHO1, PHO1;H1, PHO2, PHOS34, PHOT1, PHOT2,
Phox1, Phox2, Phox3, Phox4, PHR1, PHS1, PHS2, PHT1;1, PHT1;2, PHT1;3, PHT1;4, PHT1;5, PHT1;6, PHT1;9, PHT3;3, PHT4;2, PHT4;3, PHV, PHYA, PHYB, PHYC, PHYE, PHYLLO, PI, PI-4KBETA2,
PI4K GAMMA 7, PIA1, PID, PID2, PIE1, PIF3, PIF4, PIF7, PIFI, PIL1, PIL2, PIL5, PIL6, PIN1, PIN3, PIN4, PIN6, PIN7, PIN8, PIP, PIP1;4, PIP1B, PIP1C, PIP2;5, PIP2;8,
PIP2A, PIP2E, PIP3, PIP5K1, PIP5K2, PIP5K3, PIP5K9, PIPK10, PIR121, PIRL2, PIRL3, PIRL4, PIRL5, PIRL6, PIS1, PIT1, PK1B, PK3, PKDM7D, PKL, PKP-BETA1, PKR2, PKT3, PLA-I{beta]2, PLA-I{gamma}1,
PLA2-ALPHA, PLA2-DELTA, PLAT3, PLC1, PLC2, PLC4, PLC5, PLC8, PLC9, PLDALPHA1, PLDALPHA3, PLDDELTA, PLDP2, PLIM2a, PLIM2b, PLL1, PLL4, PLP1, PLP3a, PLP4, PLP6, PLP8, PLP9, PLR1, PLS,
PLT1, PLT2, PMAT1, PMAT2, PMD2, PMDH1, PME1, PME2, PME3, PME31, PME38, PME44, PME5, PME61, PME7, PMEAMT, PMEPCRA, PMEPCRF, PMH1, PMI15, PMP, PMR5, PMR6, PMT1, PMT5,
PMT6, PNG1, PnsB4, Pnsl5, POK, POK1, POK2, POL, POLD4, POLGAMMA1, POLGAMMA2, POLH, POP1, POP2, POP4, POR C, PORA, PP2-A1, PP2-A10, PP2-A11, PP2-A12, PP2-A13, PP2-A14, PP2-A15, PP2-A2,
PP2-A3, PP2-A4, PP2-A5, PP2-A6, PP2-A7, PP2-A8, PP2-A9, PP2-B1, PP2-B11, PP2-B12, PP2-B4, PP2-B5, PP2-B6, PP2-B7, PP2A, PP2A-2, PP2C52, PP2C74, PPa1, PPa2, PPa3, PPa4, PPa5, PPC1, PPC2,
PPC3, PPC4, PPCK1, PPDK, PPI1, PPI2, PPL1, pPLAIIIbeta, PPOX, PPX2, PQL3, PR-1-LIKE, PR5, PR5K, PRA1.B6, PRA1.F4, PRA1.G2, PRAF1, PRB1, PRE1, PRE5, PREP1, PREP2, PRF1, PRF4,
PRK, PRK2A, PRK3, PRK4, PRK5, PRK6, PRL, PRL1, PRMT1A, PRMT3, PRMT4A, PRMT4B, PRMT6, PRMT7, PRN, PROPEP1, PROPEP2, PROPEP3, PROPEP4, PROT1, PROT2, PRP1, PRP2, PRP3, PRP39-2,
PRP4, PRP40A, PRP40B, PRP40C, PRPL11, PRPS20, PRR1, PRR2, PRR3, PRR5, PRS, PRS2, PRSL1, PRT1, Prx37, PRX52, PRXCB, PRXQ, PRXR1, PS2, PSAD-1, PSAG, PSAH-1, PSAL, PSAO,
PSAT, PSB27, PSBP-1, PSBW, PSBY, PSD1, PSD2, PSD3, PSI-P, PSK1, PSK2, PSK3, PSK4, PSK5, PSK6, PSKR1, PSKR2, PSL4, PSRP2, PSRP4, PSRP6, PSS1, PSY1R, PTAC12, PTAC14,
PTAC4, PTAC9, PTB2, PTB3, PTF1, PTI1-4, PTL, PTM, PTR1, PTR3, PTR4, PTR6, PUB12, PUB13, PUB14, PUB15, PUB17, PUB18, PUB19, PUB22, PUB23, PUB25, PUB26, PUB29, PUB38,
PUB4, PUB43, PUB8, PUB9, PUCHI, PUM1, PUM10, PUM11, PUM12, PUM13, PUM15, PUM17, PUM19, PUM20, PUM25, PUM3, PUM4, PUM5, PUM6, PUM7, PUM8, PUM9, PUP1, PUP11, PUP18,
PUP19, PUP2, PUP3, PUP4, PUP5, PUP6, PUR ALPHA-1, PUR2, PUR5, PUT2, PUT4, PUX2, PUX4, PWD, PXMT1, PXN, PXY, PYD1, PYE, PYK10, PYL1, PYL10, PYL11, PYL12, PYL13,
PYL4, PYL6, PYR1, PYRB, QC, QQT2, QRT2, QRT3, QS, QSOX1, QSOX2, QUL1, QUL2, QWRF2, QWRF3, QWRF4, QWRF8, QWRF9, RAB11c, RAB1A, RAB1C, RAB7A, RAB7B, RAB8, RABA1b,
RABA1d, RABA1f, RABA1g, RABA1i, RABA2b, RABA2c, RABA2D, RABA4C, RABA5E, RABB1a, RABC2A, RABC2b, RABG1, RABG3A, RABG3B, RABG3c, RABG3d, RABG3E, RABH1e, RAC10, RAC2, RAC6, RAD23C, RAD23D, RAD4,
RAD50, RAD51, RAD51B, RAD54, RAD9, RALF23, RALFL12, RALFL13, RALFL17, RALFL19, RALFL20, RALFL22, RALFL24, RALFL26, RALFL27, RALFL28, RALFL29, RALFL3, RALFL30, RALFL33, RALFL4, RALFL5, RALFL8, RAN1, RAN4,
RanBPM, RANGAP2, RAP, RAP2.10, RAP2.2, RAP2.4, RAP2.6, RAP2.7, RAP2.9, RAS1, RAT5, RAV1, RAX2, RBCS1B, RbcX1, RBL, RBL1, RBL14, RBL2, RBL4, RBL6, RBOH F, RBOHB, RBOHD, RBP-DR1,
RBP1, RBP31, RBP45A, RBP45B, RBP47A, RBP47B, RBP47C, RBP47C', RCA, RCAR1, RCAR3, RCD1, RCE1, RCF3, RCI2A, RCI2B, RCI3, RCK, RCP1, RD19, RD20, RD21A, RD21B, RD22, RDR2,
RDUF1, RDUF2, RE2, RECA3, RECQ4A, RECQ4B, RECQL2, RECQSIM, REF6, REM1, REM22, REP, REV, REV3, RFC1, RFC3, RFR1, RGA1, RGD3, RGF1, RGF2, RGF3, RGF4, RGF5, RGF7,
RGF8, RGL1, RGL2, RGLG1, RGLG2, RGLG4, RGP2, RGP5, RGS1, RGTA2, RGTB2, RGXT1, RGXT3, RH1, RH39, RHA1, RHA1A, RHA1B, RHA2A, RHA2B, RHA3A, RHA3B, RHB1A, RHC2A, RHD1,
RHD3, RHD6, RHF1A, RHF2A, RHL1, RHL41, RHM1, RHS13, RHS17, RHS19, RHS8, RIC10, RIC2, RIC4, RIC5, RIC6, RIC7, RID3, RIE1, RIF10, RIK, RIN1, RIN13, RIN2, RIN4,
RING, RING1A, RING1B, RIP1, RIP2, RIP3, RIP4, RIP5, RIPK, RK1, RK3, RKD1, RKD5, RKF1, RKL1, RKP, RL2, RL3, RL4, RL6, RLK, RLK1, RLK4, RLK902, RLM1,
RLP1, RLP11, RLP13, RLP14, RLP18, RLP19, RLP20, RLP24, RLP26, RLP29, RLP32, RLP37, RLP38, RLP43, RLP44, RLP46, RLP52, RLP53, RLP56, RLP7, RMA1, RMA2, RMI1, RNEE/G, RNL,
RNR2A, RNS1, RNS3, ROC1, ROC5, ROC7, ROD1, ROF1, ROL5, ROP1, ROP10, ROP9, ROPGAP3, ROPGEF10, ROPGEF11, ROPGEF13, ROPGEF14, ROPGEF2, ROPGEF3, ROPGEF5, ROPGEF8, ROPGEF9, ROS4, ROT3, ROT4,
ROXY1, ROXY2, RP1, RPA2, RPB5E, RPE, RPF3, RPK1, RPK2, RPL, RPL12-B, RPL15, RPL18, RPL18AA, RPL23AB, RPL34, RPL5B, RPN10, RPN1A, RPN8A, RPP27, RPP4, RPS17, RPS18C, RPS2,
RPS5B, RPS6, RPT2, RPT4A, RPT6A, RR12, RR13, RR16, RR18, RR19, RR2, RR20, RR21, RR22, RR23, RR24, RR3, RR5, RRC1, RRF, RRP41, RRP45a, RRS1, RRTF1, RS27A,
RS31, RS31a, RS40, RS41, RSH1, RSH2, RSL1, RSL2, RSL4, RSR4, RSZ22, RSZ22a, RTE1, RTFL1, RTFL10, RTFL12, RTFL13, RTFL14, RTFL15, RTFL17, RTFL18, RTFL19, RTFL2, RTFL20, RTFL21,
RTFL3, RTFL5, RTFL6, RTFL7, RTFL8, RTFL9, RTL1, RTL3, RTNLB13, RTNLB3, RTV1, RUB1, RUB3, RUG1, RUL1, RUP1, RUP2, RUS4, RUS6, RUXF, RVE1, RVE2, RWA1, RWA3, RXF12,
RXF26, SAB, SAC3A, SAC3B, SAC51, SAD1, SAD2, SADHU1-2, SADHU2-1, SADHU3-1, SADHU3-2, SADHU5-1, SADHU5-2, SAE1A, SAE2, SAG101, SAG13, SAG20, SAG21, SAG29, SAH7, SAHH2, SAM-2, SAMC1, SAMDC,
SAMTL, SAP, SAP130a, SAP18, SAP5, SAP7, SAPX, SAR1, SAR1B, SARD1, SARK, SAT32, SAUL1, SAUR21, SAUR24, SAUR36, SAUR9, SAY1, SBE2.1, SBE2.2, SBH1, SBI1, SBP3, SBT1.3, SBT4.12,
SBT4.13, SBT5.4, SC3, SCAB1, SCAMP2, SCAR2, SCC3, SCI1, SCL1, SCL13, SCL14, SCL3, SCL30, SCL33, SCN1, SCO1, SCO2, SCO3, SCP2, scpl10, SCPL11, SCPL12, SCPL13, scpl14, scpl18,
SCPL19, scpl20, scpl22, scpl23, scpl25, scpl28, scpl29, scpl30, scpl31, SCPL32, scpl33, SCPL34, scpl35, scpl39, scpl41, scpl44, SCPL45, scpl46, scpl47, scpl48, SCPL49, SCPL51, SCPL7, SCPL9, SCR,
SCRL1, SCRL12, SCRL14, SCRL19, SCRL2, SCRL20, SCRL21, SCRL23, SCRL26, SCRL27, SCRL9, SCRM2, SD1-29, SD2-5, SDD1, SDE3, SDE5, SDG14, SDG16, SDG21, SDG25, SDG29, SDG37, SDG38, SDG40,
SDH1-1, SDH4, SDH8, SDN1, SDN2, SDP1, SDP6, SDR1, SDR2, SDT, SEC, SEC10, SEC1A, SEC1B, SEC3B, SEC6, SEC8, SECA2, SEH, SEOR1, SEP1, SEP2, SEP3, SEP4, SERAT2;1,
SERAT2;2, SERAT3;2, SERK1, SERK2, SERK4, SERK5, SESA2, SETH2, SETH6, SEU, SEX1, SEX4, SFC, SFGH, SFH3, SFP1, SFP2, SFR2, SFR6, SGA2, SGB1, SGF29b, SGP1, SGP2, SGR2,
SGR4, SGR5, SGR9, SGT1A, SGT1B, SHA, SHB, SHB1, SHH1, SHH2, SHI, SHM2, SHM4, SHM7, SHN1, SHN2, SHOC1, SHOT1, SHP1, SHP2, SHS1, SHV2, SHV3, SHW1, SHY2,
SIAR1, SIB1, SIB2, SIEL, SIG2, SIGC, SIGE, SIM, SINAT2, SIP1, SIP1;2, SIP2, SIP2;1, SIP3, SIP4, SIS3, SK 11, SK1, SK11, SK12, SK13, SK14, SK15, SK16, SK19,
SK2, SK20, SK21, SK3, SK32, SK4, SK41, SK8, SK9, SKIP2, SKIP5, SKIP6, SKOR, SKP2B, SKS1, sks10, sks11, sks12, sks13, sks15, sks16, sks17, sks18, SKS2, sks4,
sks5, SKS6, sks7, sks9, SKU5, SLAH1, SLAH2, SLAH3, SLAH4, SLD1, SLK1, SLK2, SLK3, SLP3, SLY1, SLY2, SMAP1, SMAP2, SMC2, SMC6A, SmD3, SMG7, SMO1-1, SMO1-2, SMT2,
SMU1, SMZ, SNAP29, SNAP33, SNC4, SNF4, SNF7.2, SNL2, SNL3, SNM1, SNOR105, SNOR37-2, SNOR77, SNOR95, SnRK1.3, SNRK2-8, SNRK2.10, SNRK2.2, SNRK2.3, SNRK2.4, SNRK2.9, SNX1, SNZ, SOB3, SOB5,
SOFL1, SOFL2, SOG1, SOL1, SOM, SON1, SOS2, SOS3, SOS4, SOT7, SP1L2, SP1L3, SP1L4, SP1L5, SPA1, SPA3, SPA4, SPC98, SPCH, SPDS1, SPDS2, SPDS3, SPH1, SPH8, SPHK2,
SPI, SPIK, SPK1, SPL, SPL10, SPL12, SPL14, SPL15, SPL2, SPL4, SPL5, SPL7, SPL9, SPP1, SPP2, SPPL1, SPPL2, SPPL4, SPPL5, SPS1, SPS1F, SPS2F, SPS3F, SPT, SPT16,
SPX1, SPX2, SPX3, SPX4, SQE2, SQE3, SQE6, SQP1, SQP2, SQS1, SR, SR1, SRC2, SRD2, SRF1, SRF2, SRF3, SRF5, SRF6, SRF7, SRF8, SRFR1, SRG1, SRG3, SRO1,
SRO2, SRO3, SRO5, SRP2, SRP3, SRS2, SRS3, SRS5, SRS6, SRS7, SRT1, SS1, SS3, SS4, SSI2, SSL1, SSL3, SSP5, SSR16, ST2A, ST2B, ST4A, ST4B, ST4C, STH,
STI, STIPL1, STK, STL2P, STM, STN1, STN7, STOMAGEN, STOP1, STP1, STP2, STP4, STP6, STRS1, STRS2, STT3A, STY1, STY17, STY46, STZ, SUA, SUB, SUB1, SUC1, SUC2,
SUC5, SUC6, SUE4, SUF4, SULTR1;1, SULTR1;2, SULTR1;3, SULTR2;1, SULTR3;1, SULTR3;4, SULTR3;5, SULTR4;1, SUMO3, SUMO5, SUP, SUR1, SUS1, SUS3, SUS4, SUS6, SUT2, SUT4, SUV2, SUVH1, SUVH2,
SUVH3, SUVH4, SUVH7, SUVH9, SUVR1, SUVR2, SUVR4, SUVR5, SVB, SVL1, SVL3, SVL5, SVP, SVR7, SWEET1, SWEET10, SWEET11, SWEET12, SWEET13, SWEET14, SWEET17, SWEET2, SWEET3, SWEET4, SWEET6,
SWEET7, SWEET8, SWEET9, SWEETIE, SWI3A, SWN, SYD, SYN2, SYN3, SYN4, SYP112, SYP122, SYP124, SYP125, SYP131, SYP23, SYP31, SYP41, SYP42, SYP52, SYP61, SYP72, SYP73, SYP81, SYTA,
SYTB, SYTC, SYTD, SZF1, TAA1, TADA, TAF2, TAF4, TAF4B, TAFII15, TAG1, TAP38, TAR2, TAS1B, TAS1C, TAS3, TAS3b, TAT3, TBL1, TBL11, TBL13, TBL14, TBL19, TBL2, TBL22,
TBL24, TBL26, TBL28, TBL32, TBL33, TBL34, TBL35, TBL36, TBL37, TBL39, TBL41, TBL43, TBL45, TBL5, TBL7, TBL8, TBL9, TBP1, TBP2, TCH2, TCH4, TCL2, TCP-1, TCP1, TCP11,
TCP12, TCP14, TCP15, TCP16, TCP2, TCP20, TCP24, TCP3, TCP4, TCP5, TCP8, TCP9, TCX2, TDR1, TED3, TED4, TEJ, TEL1, TEL2, TEM1, TES, TET10, TET12, TET14, TET16,
TET3, TET5, TET6, TET7, TET8, TET9, TFIIB, TFIIS, TFL1, TFL2, TGA1, TGA10, TGA3, TGA6, TGA7, TGA9, TGG1, TGG2, TGH, TH1, TH7, TH8, TH9, THA1, THAS1,
THE1, THO1, THO2, THO5, THO7, THX, THY-1, TIC, TIC110, Tic20-I, Tic20-IV, Tic20-V, TIC21, Tic32-IVa, TIC40, TIC55-II, Tic62, TIF3B1, TIF3H1, TIFY7, TIFY8, TIM, TIM17-2, TIM23-1, TIM44-2,
TIM50, TIM8, TIM9, TIN1, TINY2, TIP1;3, TIP2, TIP3;1, TIP5;1, TIR1, TK1a, TK1b, TKI1, TKPR2, TL29, TLL1, TLP-3, TLP1, TLP10, TLP11, TLP3, TLP4, TLP5, TLP7, TLP8,
TLP9, TMAC2, TMK1, TMKL1, TMN1, TMN6, TMT1, TMT2, TNO1, tny, TO2, TOC1, TOC120, TOC132, TOC34, TOC64-V, TOC75-IV, Toc90, TOE2, TOE3, TOM20-1, TOM20-3, TOM22-V, TOM3, TOM7-2,
TOP1ALPHA, TOP1BETA, TOP3A, TOPII, TOPP1, TOPP2, TOPP4, TOPP5, TOPP6, TOPP8, TOR, TOR1, TOZ, TPD1, TPI, TPK1, TPL, TPP, TPPB, TPPD, TPPE, TPPF, TPPG, TPPH, TPPI,
TPPJ, TPR1, TPR10, TPR12, TPR13, TPR14, TPR15, TPR16, TPR2, TPR3, TPR5, TPR9, TPS02, TPS04, TPS1, TPS10, TPS11, TPS12, TPS13, TPS2, TPS3, TPS4, TPS5, TPS7, TPS8,
TPS9, TPST, TPX1, TRA2, TRANS11, TRE1, TRFL1, TRFL10, TRFL3, TRFL6, TRFL8, TRFL9, TRH1, TRM11, TRM12, TRM13, TRM14, TRM15, TRM17, TRM18, TRM19, TRM20, TRM21, TRM22, TRM23,
TRM24, TRM25, TRM26, TRM27, TRM28, TRM30, TRM31, TRM34, TRM4, TRM5, TRM6, TRM7, TRM8, TRM9, TRN1, TRN2, TRO, TROL, TRP1, TRX z, TRX1, TRX2, TRY, TRZ4, TSA1,
TSD2, TSF, TSM1, TSO2, TT10, TT12, TT16, TT4, TT5, TT7, TT8, TTA1, TTG1, TTG2, TTL, TTL1, TTL2, TTL3, TTL4, TTN1, TTN5, TTN8, TUA1, TUA6, TUB2,
TUB5, TUB8, TUB9, TUBG1, Tudor2, TXR1, TY1, U1A, U2.2, U2.4, U2.5, U2.6, U2.7, U3B, U3D, U49.1, U6acat, UAP56a, UBA1A, UBC10, UBC11, UBC14, UBC17, UBC2, UBC20,
UBC22, UBC23, UBC25, UBC26, UBC27, UBC28, UBC29, UBC3, UBC30, UBC31, UBC33, UBC35, UBC36, UBC5, UBC6, UBC8, UBC9, UBL5, UBP1, UBP11, UBP13, UBP14, UBP15, UBP16, UBP17,
UBP18, UBP19, UBP1A, UBP1B, UBP2, UBP20, UBP21, UBP22, UBP23, UBP25, UBP26, UBP27, UBP3, UBP5, UBP8, UBQ1, UBQ10, UBQ12, UBQ14, UBQ3, UBQ7, UBQ8, UBQ9, UCC2, UCC3,
UCH3, UCL1, UCN, UCNL, UCP2, UCP5, UDG4, UEV1D-4, UFO, UGD1, UGD3, UGE1, UGE2, UGE3, UGE5, UGLYAH, UGP1, UGP2, UGP3, UGT71B5, UGT71B6, UGT71C3, UGT72B3, UGT72E1, UGT72E2,
UGT73B2, UGT73B3, UGT73C1, UGT73C6, UGT73D1, UGT74D1, UGT74F1, UGT75B1, UGT76B1, UGT76C2, UGT76E1, UGT78D2, UGT78D3, UGT80B1, UGT84A1, UGT84A2, UGT84A3, UGT84B1, UGT85A1, UGT85A2, UGT85A5, UGT85A7, UGT87A2, UGT89B1, UK/UPRT1,
UKL2, UKL3, ULT1, UMAMIT1, UMAMIT10, UMAMIT11, UMAMIT12, UMAMIT14, UMAMIT15, UMAMIT16-psi, UMAMIT17, UMAMIT19, UMAMIT20, UMAMIT21, UMAMIT22, UMAMIT23, UMAMIT24, UMAMIT25, UMAMIT27, UMAMIT28, UMAMIT29, UMAMIT30, UMAMIT31, UMAMIT32, UMAMIT34,
UMAMIT35, UMAMIT4, UMAMIT41, UMAMIT42, UMAMIT45, UMAMIT8, UMAMIT9, UNE1, UNE10, UNE12, UNE15, UNE16, UNE2, UNE4, UNE7, UNE9, UPB1, UPI, UPL1, UPL4, UPL5, UPL6, UPL7, UPP, UPS1,
URED, URH1, URO, USPL1, UTR2, UTR6, UTr7, UVH3, UVR3, UVR8, UXS3, UXS4, UXS6, VAD1, VAG2, VAL3, VAM3, VAMP711, VAMP713, VAMP721, VAMP723, VAMP724, VAMP725, VAMP727, VAP27-1,
VAP27-2, VAR1, VATG3, VCL1, VCS, VDAC4, VDAC5, VDD, VEL1, VEL2, VEL3, VGDH1, VGDH2, VHA-A1, VHA-A2, VHA-A3, VHA-E2, VIIIA, VIK, VIM1, VIN3, VIP1, VIP2, VIP4, VIP5,
VIT1, VLN1, VLN2, VLN3, VLN4, VLN5, VND1, VND7, VOZ1, VPS11, VPS15, VPS2.2, VPS20.2, VPS22, VPS24.1, VPS24.2, VPS26A, VPS26B, VPS28-1, VPS28-2, VPS34, VPS35B, VPS35C, VPS41, VPS45,
VPS54, VPS60.1, VSR3, VSR6, VSR7, VTC2, VTE5, WAK1, WAK3, WAK5, WAKL1, WAKL10, WAT1, WAV2, WAVE2, WAVE5, WAVH1, WAVH2, WCRKC1, WDL1, WDR55, WDR5a, WES1, WHY1, WHY3,
WIH1, WIP1, WIP3, WIP4, WIP5, WIT1, WLIM2a, WLIM2b, WNK1, WNK2, WNK3, WNK4, WNK5, WNK7, WNK9, WOL, WOX1, WOX11, WOX12, WOX13, WOX14, WOX2, WOX4, WOX5, WOX7,
WOX8, WPP1, WPP2, WPP3, WR3, WRI1, WRI4, WRKY11, WRKY13, WRKY14, WRKY15, WRKY17, WRKY18, WRKY2, WRKY20, WRKY21, WRKY22, WRKY23, WRKY24, WRKY25, WRKY27, WRKY28, WRKY29, WRKY3, WRKY30,
WRKY32, WRKY34, WRKY35, WRKY36, WRKY39, WRKY4, WRKY41, WRKY42, WRKY47, WRKY48, WRKY49, WRKY50, WRKY51, WRKY53, WRKY54, WRKY55, WRKY57, WRKY59, WRKY6, WRKY60, WRKY61, WRKY62, WRKY64, WRKY65, WRKY66,
WRKY69, WRKY7, WRKY70, WRKY71, WRKY72, WRKY74, WRKY75, WRKY8, WRKY9, WRR4, WSIP2, WTF9, WUS, WVD2, XBAT31, XBAT32, XBAT34, XBAT35, XBCP3, XCP1, XCP2, XCT, XEG113, XERICO, XGD1,
XI-I, XIC, XIF, XIG, XIH, XIP1, XK-1, XK-2, XLG1, XLG2, XLG3, XND1, XPB1, XPO1A, XPO1B, XRCC2, XRCC4, XRI1, XRN3, XRN4, XTH10, XTH11, XTH14, XTH15, XTH16,
XTH18, XTH20, XTH21, XTH24, XTH25, XTH26, XTH28, XTH29, XTH30, XTH31, XTH32, XTH33, XTH4, XTH7, XTH8, XTH9, XYL1, XYL4, XYP2, YAB2, YAB3, YAB5, YAK1, YDA, YLS5,
YSL1, YSL3, YSL5, YSL7, YSL8, YUC1, YUC10, YUC2, YUC3, YUC4, YUC5, YUC6, YUC7, YUC8, YUC9, YY1, Z-ISO, ZAC, ZAP1, ZAT, ZAT11, ZAT6, ZCF125, ZCF37, ZCF61,
ZDS, ZEU1, ZF14, ZF3, ZFHD1, ZFN1, ZFN2, ZFP1, ZFP11, ZFP2, ZFP3, ZFP4, ZFP5, ZFP7, ZFP8, ZIF1, ZIFL1, ZIFL2, ZIGA4, ZIP1, ZIP2, ZIP3, ZIP4, ZIP5, ZIP6,
ZIP7, ZIP8, ZML1, ZPR1, ZPR2, ZPR3, ZPR4, ZR3, ZTL, ZW18, ZW2, ZW9, ZWI, ZYP1a, ZYP1b
